Organism: Homo sapiens
Source: GenCC gene-disease validity submissions

Genes (1):
- WT1 (WT1 transcription factor): supportive (autosomal dominant, Orphanet) PMID:17853480 PMID:21959952

Disease: Meacham syndrome
Identifier: MONDO:0012164
